Life stage: 487 min post first-cleavage Ce
Species: Caenorhabditis elegans
Database: WormBase development annotations
Description: The time period encompassing the 487th minute post first cleavage at 20 Centigrade with respect to Sulston's lineage tree.
Identifier: WBls:0000598
Parent terms: is a occurrent; is a C. elegans life stage occurring during 2-fold embryo; part of 2-fold embryo Ce

Genes expressed at this stage: WBPaper00040986 (56):
egl-27 die-1 rbm-26 ges-1 gadr-1 ama-1 mnm-2 glp-1 eor-1 egl-5 dsl-1 ceh-16 nhr-49 lin-39 R144.3 elt-1 nfyb-1 cdc-5L attf-4 pha-4 cep-1 sup-37 cnd-1 ceh-21 nhr-25
madf-10 fkh-4 swsn-7 ttx-3 dhhc-10 lin-26 pgp-3 zip-8 elt-6 nhr-69 myrf-2 nhr-171 ceh-6 nhr-68 tps-2 C25D7.10 F21D5.9 sdz-28 C50F7.5 moe-3 rad-54.L2 unc-130 ceh-41 pal-1 ceh-43
saeg-2 lsy-27 tbx-8 mab-5 alr-1 nhr-23
